# ST6GALNAC3

Organism: Homo sapiens
Source: miEAA, miRTarBase mature

microRNAs (15):
- hsa-miR-1224-3p
- hsa-miR-2355-5p
- hsa-miR-3121-3p
- hsa-miR-3123
- hsa-miR-3679-3p
- hsa-miR-3925-5p
- hsa-miR-4286
- hsa-miR-4668-3p
- hsa-miR-4732-5p
- hsa-miR-491-3p
- hsa-miR-5009-3p
- hsa-miR-500a-5p
- hsa-miR-501-5p
- hsa-miR-548c-3p
- hsa-miR-6832-5p
